Organism: Saccharomyces cerevisiae S288C
Source: Saccharomyces Genome Database phenotype annotations

Genes whose perturbation gives this phenotype (1):
- LTE1 (mitotic regulator LTE1): null, classical genetics PMID:17121813

Phenotype: pheromone production: abnormal
The production of mating pheromones.
